# normal number of Rad52 foci during mitotic S phase

Organism: Schizosaccharomyces pombe
Source: PomBase single-locus phenotype annotations

A cell phenotype observed in the vegetative growth phase of the life cycle in which the number of sites at which the protein Rad52 (also called Rad22) accumulates is normal (i.e. indistinguishable from wild type) during S phase of the mitotic cell cycle.

Genes whose perturbation gives this phenotype (2):
- rnh1 (ribonuclease H Rnh1): rnh1delta (deletion, Immunolocalization experiment data) PMID:29622660
- rnh201 (ribonuclease H2 complex subunit Rnh201): rnh201delta (deletion, Immunolocalization experiment data) PMID:29622660

Identifier: FYPO:0005680
Synonyms: normal number of Rad22 foci during mitotic S phase; normal number of Rad52 foci during S phase during vegetative growth; normal number of Rad52 foci during S phase of mitotic cell cycle
Parent terms: is a normal number of Rad52 foci during vegetative growth
